Organism: Saccharomyces cerevisiae S288C
Source: Saccharomyces Genome Database phenotype annotations

Genes whose perturbation gives this phenotype (1):
- YPR015C (uncharacterized protein): overexpression, classical genetics, down-regulation of mRNAs encoding cell wall proteins, those involved in cell wall stability and spor PMID:37314359; overexpression, classical genetics, down-regulation of mRNAs encoding heat shock proteins, chaperones, and co-chaperones including: SSA4 PMID:37314359

Phenotype: RNA accumulation: decreased (furfural)
Parent terms: is a RNA accumulation: decreased
